# maxillary sinusitis

Organism: Homo sapiens
Source: Harmonizome dataset DISEASES Text-mining Gene-Disease Association Evidence Scores
Set type: disease
Association: gene-disease associations from automated text-mining of biomedical literature
Measurement: association by text-mining

A sinusitis which involves infection of maxillary sinuses that causes pain or pressure over the cheeks just below the eyes, tooth ache, and headache. (Human Disease Ontology, DOID_2051)

Genes (44):
OAF, SLC75A1, IGLV9-49, PDZD11, ARHGEF7, SCYL1, HTRA3, KRT13, CYS1, CRP, PRTN3, CD79A, GYPA, NCOA1, WDFY2, MUC5B, GAS6, HSF4, MPO, ELANE, LYVE1, SOD2, CTRL, C4A, LDHA,
IRF6, TAC1, IFNG, UPK2, MGP, C5AR1, PDPN, CAT, NPS, F9, ASRGL1, PPIG, SYP, GPX5, GPX4, GPX1, CXCL8, RNASE3, F8
